hsa-miR-520d-5p
Homo sapiens, DIANA-TarBase v9

Targets supported by HITS-CLIP (22):
- ANP32E (acidic nuclear phosphoprotein 32 family member E)
- API5 (apoptosis inhibitor 5)
- CCNB1 (cyclin B1)
- CCNT2 (cyclin T2)
- CDIP1 (cell death inducing p53 target 1)
- CPEB2 (cytoplasmic polyadenylation element binding protein 2)
- CSDE1 (cold shock domain containing E1)
- DYRK1A (dual specificity tyrosine phosphorylation regulated kinase 1A)
- FANCD2 (FA complementation group D2)
- FNDC3B (fibronectin type III domain containing 3B)
- GPD1L (glycerol-3-phosphate dehydrogenase 1 like)
- JAZF1 (JAZF zinc finger 1)
- KIF26A (kinesin family member 26A)
- LRRC59 (leucine rich repeat containing 59)
- MET (MET proto-oncogene, receptor tyrosine kinase)
- NLN (neurolysin)
- RBM12 (RNA binding motif protein 12)
- SPIRE1 (spire type actin nucleation factor 1)
- TEAD1 (TEA domain transcription factor 1)
- TFRC (transferrin receptor)
- TRAPPC8 (trafficking protein particle complex subunit 8)
- WDR44 (WD repeat domain 44)

Targets supported by Luciferase Reporter Assay (4):
- TRAF5 (TNF receptor associated factor 5)
- IKBKB (inhibitor of nuclear factor kappa B kinase subunit beta)
- TAB3 (TGF-beta activated kinase 1 (MAP3K7) binding protein 3)
- TAB2 (TGF-beta activated kinase 1 (MAP3K7) binding protein 2)

Targets supported by PAR-CLIP (21):
ZNF618 CSNK2A1 HERC4 SECISBP2L ZNF644 RPS12 CDC16 TOP1MT MAML3 TNRC6A PRRC2C BMPR1A OGA CDYL2 GADD45A SPIN1 CELF1 SSRP1 RNF44 PRP4K SOCS5
